Organism: Homo sapiens
Source: miEAA, NPInter mature

microRNAs (8):
hsa-miR-196b-3p, hsa-miR-199a-5p, hsa-miR-199b-5p, hsa-miR-376a-3p, hsa-miR-376b-3p, hsa-miR-4458, hsa-miR-4500, hsa-miR-488-3p

microRNA set: PRR4
